endodermal sinus tumor
Xenopus laevis, Alliance of Genome Resources disease annotations

A germ cell cancer that has material basis in cells that line the yolk sac of the embryo.

Identifier: DOID:1911
Synonyms: endodermal sinus tumors; endodermal sinus tumour; hepatoid yolk sac tumour; infantile embryonal carcinoma; yolk sac neoplasm; yolk sac tumor
Parent terms: is a mixed cell type cancer; is a germ cell cancer; is a germ cell and embryonal cancer; is a Mesonephroma
Evidence codes: IEA electronic annotation

Associated genes (7):
- ctnnb1.L (catenin beta 1 L homeolog): marker via orthology, IEA based on CTNNB1 (Hsa)
- ctnnb1.S (catenin beta 1 S homeolog): marker via orthology, IEA based on CTNNB1 (Hsa)
- fgf8.L (fibroblast growth factor 8 L homeolog): marker via orthology, IEA based on FGF8 (Hsa)
- fgf8.S (fibroblast growth factor 8 S homeolog): marker via orthology, IEA based on FGF8 (Hsa)
- sall4.L (spalt-like transcription factor 4 L homeolog): marker via orthology, IEA based on SALL4 (Hsa)
- sall4.S (spalt-like transcription factor 4 S homeolog): marker via orthology, IEA based on SALL4 (Hsa)
- wnt2b.L (Wnt family member 2B L homeolog): marker via orthology, IEA based on WNT2B (Hsa)
